Organism: Homo sapiens
Source: miEAA, NPInter mature

microRNAs (7):
- hsa-miR-6088
- hsa-miR-149-3p
- hsa-miR-382-5p
- hsa-miR-340-5p
- hsa-miR-4770
- hsa-miR-877-3p
- hsa-miR-143-3p

microRNA set: UTP18
